Gene set: 6-methylsulfinylhexyl isothiocyanate
Species: Homo sapiens
Database: Harmonizome dataset CTD Gene-Chemical Interactions
Link: http://ctdbase.org/detail.go?type=chem&acc=C111984
Set type: chemical
Association: gene-chemical associations by manual literature curation
Measurement: association by literature curation

Genes (8):
ABCC1, ABCC2, GCLC, GCLM, GSTA1, GSTP1, NFE2L2, NQO1
